Organism: Mus musculus
Source: Alliance of Genome Resources curated wild-type expression
Aspect: anatomical structure

Genes expressed here (40):
- Tcf7l2 (transcription factor 7 like 2, T cell specific, HMG box): (TS23, RNA in situ) PMID:37298722
- Foxp2 (forkhead box P2): (TS23, RNA in situ) PMID:37298722; (TS26, RNA in situ) PMID:37298722
- Tal2 (T cell acute lymphocytic leukemia 2): (TS22, RNA in situ) PMID:37298722
- En1 (engrailed 1): (TS22, RNA in situ) PMID:37298722; (TS23, RNA in situ) PMID:37298722; 1 more
- Lhx1 (LIM homeobox protein 1): (TS22, RNA in situ) PMID:37298722
- Dmrtb1 (DMRT-like family B with proline-rich C-terminal, 1): (TS20, RNA in situ) PMID:41630050
- Dmrta1 (doublesex and mab-3 related transcription factor like family A1): (TS20, RNA in situ) PMID:41630050
- Nts (neurotensin): (TS23, RNA in situ) PMID:37298722
- Ebf3 (early B cell factor 3): (TS23, RNA in situ) PMID:37298722; (TS26, RNA in situ) PMID:37298722
- Tal1 (T cell acute lymphocytic leukemia 1): (TS23, RNA in situ) PMID:37298722; (TS22, RNA in situ) PMID:37298722
- Sox14 (SRY (sex determining region Y)-box 14): (TS22, RNA in situ) PMID:37298722
- Gata3 (GATA binding protein 3): (TS26, RNA in situ) PMID:37298722; (TS23, RNA in situ) PMID:37298722
- Npy (neuropeptide Y): (TS22, RNA in situ) PMID:37298722; (TS26, RNA in situ) PMID:37298722
- Nrp1 (neuropilin 1): (TS26, RNA in situ) PMID:37298722
- Ascl1 (achaete-scute family bHLH transcription factor 1): (TS23, RNA in situ) PMID:37298722; (TS22, RNA in situ) PMID:37298722
- Nkx2-2 (NK2 homeobox 2): (TS22, RNA in situ) PMID:37298722
- Gad1 (glutamate decarboxylase 1): (TS26, RNA in situ) PMID:37298722; (TS22, RNA in situ) PMID:37298722
- Pou6f2 (POU domain, class 6, transcription factor 2): (TS22, RNA in situ) PMID:37298722; (TS23, RNA in situ) PMID:37298722
- Lhx2 (LIM homeobox protein 2): (TS23, RNA in situ) PMID:37298722; (TS26, RNA in situ) PMID:37298722; 1 more
- Dlk1 (delta like non-canonical Notch ligand 1): (TS26, RNA in situ) PMID:37298722
- Fgf15 (fibroblast growth factor 15): (TS19, RNA in situ) PMID:37298722
- Six3 (sine oculis-related homeobox 3): (TS22, RNA in situ) PMID:37298722; (TS23, RNA in situ) PMID:37298722
- Pax5 (paired box 5): (TS23, RNA in situ) PMID:37298722; (TS22, RNA in situ) PMID:37298722; 1 more
- Trh (thyrotropin releasing hormone): (TS26, RNA in situ) PMID:37298722
- Slc6a3 (solute carrier family 6 (neurotransmitter transporter, dopamine), member 3): (TS26, RNA in situ) PMID:37298722
- Lhx5 (LIM homeobox protein 5): (TS22, RNA in situ) PMID:37298722; (TS23, RNA in situ) PMID:37298722
- Gad2 (glutamic acid decarboxylase 2): (TS23, RNA in situ) PMID:37298722; (TS22, RNA in situ) PMID:37298722
- Pax8 (paired box 8): (TS22, RNA in situ) PMID:37298722; (TS23, RNA in situ) PMID:37298722
- Id4 (inhibitor of DNA binding 4): (TS23, RNA in situ) PMID:37298722
- Gfra1 (glial cell line derived neurotrophic factor family receptor alpha 1): (TS26, RNA in situ) PMID:37298722
- Dmrta2 (doublesex and mab-3 related transcription factor like family A2): (TS20, RNA in situ) PMID:41630050
- Nhlh2 (nescient helix loop helix 2): (TS23, RNA in situ) PMID:37298722
- Pitx1 (paired-like homeodomain transcription factor 1): (TS22, RNA in situ) PMID:37298722
- Zeb2 (zinc finger E-box binding homeobox 2): (TS26, RNA in situ) PMID:37298722
- Foxp4 (forkhead box P4): (TS23, RNA in situ) PMID:37298722
- Calb2 (calbindin 2): (TS26, RNA in situ) PMID:37298722
- Sst (somatostatin): (TS26, RNA in situ) PMID:37298722; (TS23, RNA in situ) PMID:37298722; 1 more
- Zfhx3 (zinc finger homeobox 3): (TS23, RNA in situ) PMID:37298722
- Otx2 (orthodenticle homeobox 2): (TS23, RNA in situ) PMID:37298722; (TS26, RNA in situ) PMID:37298722; 2 more
- Penk (preproenkephalin): (TS26, RNA in situ) PMID:37298722; (TS22, RNA in situ) PMID:37298722

Structure: mesomere 2
Identifier: EMAPA:38282
Parent terms: is a mesomere
